Organism: Bos taurus
Source: Gene Ontology annotations
Aspect: biological process
Further genes annotated only to more specific terms: 358
Evidence codes: IEA electronic annotation

Genes annotated directly (3):
- SEC16A (SEC16 homolog A, endoplasmic reticulum export factor): involved in, IEA
- RAC1 (Rac family small GTPase 1): involved in, IEA
- RAB13 (RAB13, member RAS oncogene family): involved in, IEA

GO term: localization within membrane
Any process in which a substance or cellular entity, such as a protein complex or organelle, is transported to, and/or maintained in, a specific location within a membrane.
Identifier: GO:0051668
Synonyms: establishment and maintenance of localization in membrane; establishment and maintenance of position in membrane; localisation within membrane; localization to membrane
Parent terms: is a cellular localization
Child terms with annotated genes: nuclear pore localization (4); membrane raft localization (3); protein localization to membrane (178); establishment of protein localization to membrane (169); vesicle-mediated transport to the plasma membrane (94); receptor diffusion trapping (6); ganglioside GM1 transport to membrane (1)
